# traversing start control point of mitotic cell cycle

Organism: Candida parapsilosis CDC317
Source: Gene Ontology annotations
Aspect: biological process
Evidence codes: IEA electronic annotation

A cell cycle process by which a cell commits to entering S phase via a positive feedback mechanism between the regulation of transcription and G1 CDK activity.

Genes annotated directly (1):
- PHO85 (cyclin-dependent serine/threonine-protein kinase): acts upstream of or within, IEA

Identifier: GO:0007089
Parent terms: is a positive regulation of G1/S transition of mitotic cell cycle
